GARS K562
Homo sapiens, ENCODE eCLIP, as collected in the RBP Gene Set Collection v1.0

Content: genes whose RNA carries reproducible eCLIP peaks of the protein in the named cell line

Bound RNAs (301):
5S_rRNA AAMDC ACTB AGBL5 AGPAT3 AHCY AKAP6 ALDH1B1 ANKRD10 ANKRD30BL ANKS1B AP2A1 ARHGEF12 ARMH4 ARPC4 ARPC4-TTLL3 ASIC2 ATAD5 ATP11B ATP1B1 ATP6V1G2-DDX39B B4GAT1-DT BACH1 BBS9 BCL2L13
BCOR BTNL9 C12orf57 CALR CANX CBX5 CCDC57 CCDC91 CDH1 CDT1 CHSY3 CMIP CNOT3 COG5 COL22A1 COTL1 CROCC CSNK1A1 CTC1 CUL5 CWF19L1 CXXC4 DAGLB DDX39B DENND2B
DHCR24 DHFR DHRS3 DHX9 DIP2A DIP2C DLC1 DRAIC EDA EEF2 EIF4A1 EIF4A2 EML3 ERCC1 ERGIC1 FAH FAM178B FAM234B FAM78A FANCI FARSB FBXO31 FBXO7 FLVCR2 FLYWCH1
FRAS1 FZD3 FZR1 G6PD GATM GBF1 GCNT1 GLYR1 GMDS-DT GMPR GNAS-AS1 GNB2 GOLGA3 GRAMD4 GREB1 GSE1 GSG1L H2BC13 H2BC15 H2BC4 H2BC5 HADHA HAUS2 HBS1L HFM1
HGSNAT HNRNPA1 HNRNPD HOOK2 HSP90AB1 HSPA8 HSPG2 IFT43 IFT70A IMPDH2 ITPK1 JARID2 KCTD2 KDELR2 KIAA0825 KIAA1217 KLF3 KNTC1 LAMTOR5 LASP1 LENG8 LINC00115 LINC00324 LINC00910 LINC01138
LINC01623 LINC01783 LNCRNA-IUR LRP8 MARK2 MATR3 MAZ MCAM MCFD2 MDH1 MED12L MEX3D MIR1260B MIR4286 MIR663AHG MKX MON1B MORF4L1 MRPS18B MRPS35 MRPS6 MTND6P3 MVD MYO1D NAA38
NAP1L4 NAV3 NLRP1 NOP14 NQO2 NRCAM NRSN2 NRXN1-DT NSD2 NUP160 OPA1 OPLAH OR1F1 OSBP2 OSBPL9 PCBP1-AS1 PCDH15 PCNT PCYT1B PDE3A PGD PGP PIAS4 PID1 PLA2G7
PLCG2 PLCL1 POLG-DT PPDPF PPHLN1 PPP1R12C PRDX2 PRKCA PRP4K PSAP PTPRN2 RAB1A RAD18 RAI14 RCC1 RDH13 RERE RIPK2 RN7SKP130 RN7SKP175 RN7SKP176 RN7SKP255 RN7SKP9 RN7SKP91 RNA5-8SP6
RNA5SP141 RNA5SP145 RNA5SP149 RNA5SP150 RNA5SP191 RNA5SP202 RNA5SP216 RNA5SP225 RNA5SP229 RNA5SP259 RNA5SP264 RNA5SP267 RNA5SP298 RNA5SP352 RNA5SP355 RNA5SP366 RNA5SP370 RNA5SP387 RNA5SP429 RNA5SP450 RNA5SP48 RNA5SP481 RNA5SP74 RNA5SP99 RNFT2
RNU11 RNU2-2 RNU2-4P RNU7-1 RNVU1-1 RNVU1-14 RPL13A RPL18 RPL23A RPL4 RPS8 RRM2 RSRP1 RUNX1 RUSF1 RWDD1 RYR2 SARS1 SCAND3 SCARNA16 SEC14L1 SEC24A SENP3-EIF4A1 SFPQ SHCBP1L
SHF SIGLEC11 SIN3A SLCO5A1 SLIRP SNHG20 SNHG3 SNHG4 SNHG9 SNORA12 SNORA4 SNORA73B SNORA74A SNORA7B SNORD10 SNORD118 SNORD18A SNORD55 SORCS2 SRCAP SRRM2 ST7 SYCP2L TAF12-DT TBC1D14
TCF25 TGFB1 THRAP3 TIMCC TIMP4 TMEM107 TMEM178B TPD52L2 TRAP1 U2AF2 UBAC2 UBE4A VAC14 VAMP1 VAMP4 VAPA VEGFA WDR74 XKR5 Y_RNA ZDHHC24 ZFHX3 ZMYND8 ZNF282 ZNF540
ZNF618
